Organism: Homo sapiens
Source: Harmonizome dataset PFOCR Pathway Figure Associations 2024
Set type: pathway
Association: protein-pathway associations extracted from figures in published literature
Measurement: association by literature curation

Genes (14):
ATG101, ATG13, HMGB1, ULK1, HGF, DHODH, GSDMD, AMBRA1, IL18, CXCL12, MTOR, GPX4, GCH1, ATG14

Set: PMC11035635__F2
Core molecular mechanisms of different types of RCD and the potential CAF-derived molecules that regulate RCD (Pathway Figure Optical Character Recognition, )
Study: PMC11035635
Link: https://pfocr.wikipathways.org/figures/PMC11035635__F2.html
